Gene set: GOCC_INTERSTITIAL_MATRIX
Species: Mus musculus
Database: MSigDB 2026.2.Mm, GO cellular component
Description: interstitial matrix
Exact source: GO:0005614

Members (229):
2300002M23Rik, Abi3bp, Acan, Adamts10, Adamtsl3, Adamtsl4, Adamtsl5, Adipoq, Aebp1, Ambn, Amelx, Aspn, Bcan, Bglap, Bgn, Bmper, Bsph1, Ccdc80, Ccn1, Ccn2, Ccn3, Ccn4, Ccn5, Ccn6, Cdcp2,
Chad, Chadl, Cilp, Cilp2, Coch, Col10a1, Col11a1, Col11a2, Col12a1, Col14a1, Col16a1, Col18a1, Col1a1, Col1a2, Col20a1, Col22a1, Col24a1, Col26a1, Col27a1, Col2a1, Col3a1, Col5a1, Col5a2, Col5a3, Col6a1,
Col6a2, Col6a3, Col8a1, Col8a2, Col9a1, Col9a2, Col9a3, Comp, Creld1, Creld2, Crim1, Crispld2, Cthrc1, Dcn, Dmbt1, Dmp1, Dpt, Dspp, Ecm1, Ecm2, Edil3, Efemp1, Efemp2, Egflam, Eln,
Emid1, Emilin1, Emilin2, Emilin3, Epyc, Fbln1, Fbln2, Fbln5, Fbln7, Fbn1, Fbn2, Fga, Fgb, Fgg, Fgl1, Fgl2, Fmod, Fn1, Fndc1, Fndc7, Fndc8, Gas6, Gldn, Hapln1, Hapln2,
Hapln3, Hapln4, Hmcn1, Hmcn2, Hspg2, Ibsp, Igf1, Igfals, Igfbp1, Igfbp2, Igfbp3, Igfbp4, Igfbp5, Igfbp6, Igfbp7, Igfbpl1, Igsf10, Impg1, Impg2, Kazald1, Kcp, Kera, Lgi1, Lgi2, Lgi3,
Lgi4, Lox, Loxl1, Loxl2, Loxl3, Loxl4, Ltbp1, Ltbp2, Ltbp3, Ltbp4, Lum, Mamdc2, Matn1, Matn2, Matn3, Matn4, Mepe, Mfap1a, Mfap1b, Mfap2, Mfap3, Mfap4, Mfap5, Mfge8, Mgp,
Mmrn1, Mmrn2, Nav2, Ncan, Ndnf, Nell2, Nepn, Nyx, Ogn, Oit3, Omd, Optc, Otog, Otol1, Pcolce, Pcolce2, Podn, Podnl1, Postn, Prelp, Pxdn, Reln, Rspo1, Rspo2, Rspo3,
Rspo4, Sbspon, Sgpp1, Slit1, Slit2, Slit3, Smoc1, Smoc2, Sned1, Sparc, Sparcl1, Spock1, Spock2, Spock3, Spon1, Spon2, Spp1, Srpx, Svep1, Tecta, Tectb, Tgfbi, Thbs1, Thbs2, Thbs3,
Thbs4, Thsd4, Tinagl1, Tnc, Tnfaip6, Tnn, Tnr, Tnxb, Tsku, Tspear, Vcan, Vit, Vtn, Vwa1, Vwa2, Vwa3a, Vwa3b, Vwa5a, Vwa5b1, Vwa5b2, Vwa7, Vwc2, Vwce, Vwde, Vwf,
Zp1, Zp2, Zp3, Zpld1
